# cysteine dioxygenase activity

Organism: Candida tropicalis MYA-3404
Source: Gene Ontology annotations
Aspect: molecular function
Evidence codes: IEA electronic annotation

Catalysis of the reaction: L-cysteine + O2 = 3-sulfino-L-alanine + H+.

Genes annotated directly (1):
- CDG1 (Cdg1p): enables, IEA

Identifier: GO:0017172
Parent terms: is a oxidoreductase activity, acting on single donors with incorporation of molecular oxygen, incorporation of two atoms of oxygen
